# Leukemia_Teuffel04_48genes

Organism: Homo sapiens
Source: GeneSigDB
Tissue: Leukemia
Study organism: Human
Platform: affy_U133A
Source paper: PMID 15257931, SuppTableB1

Supplemental Table B: 48 probe sets identical to a gene list (published by Ross et al) of classifiers of the top 100 chi-square probe sets selected for TEL-AML1 

Genes (41):
- VGLL4 (vestigial like family member 4)
- DYRK4 (dual specificity tyrosine phosphorylation regulated kinase 4)
- BIRC7 (baculoviral IAP repeat containing 7)
- RAG1 (recombination activating 1)
- KCNN1 (potassium calcium-activated channel subfamily N member 1)
- NOVA1 (NOVA alternative splicing regulator 1)
- TNFRSF21 (TNF receptor superfamily member 21)
- TSPYL5 (TSPY like 5)
- MYO10 (myosin X)
- TERF2 (telomeric repeat binding factor 2)
- TCFL5 (transcription factor like 5)
- IDI1 (isopentenyl-diphosphate delta isomerase 1)
- ARHGAP29 (Rho GTPase activating protein 29)
- DSC3 (desmocollin 3)
- PCLO (piccolo presynaptic cytomatrix protein)
- C1QBP (complement C1q binding protein)
- ARHGEF4 (Rho guanine nucleotide exchange factor 4)
- FBN2 (fibrillin 2)
- CD44 (CD44 molecule (IN blood group))
- DRAM1 (DNA damage regulated autophagy modulator 1)
- NRN1 (neuritin 1)
- EPN2 (epsin 2)
- MDK (midkine)
- CBFA2T3 (CBFA2/RUNX1 partner transcriptional co-repressor 3)
- PIK3C3 (phosphatidylinositol 3-kinase catalytic subunit type 3)
- SH3GLB2 (SH3 domain containing GRB2 like, endophilin B2)
- PTPRK (protein tyrosine phosphatase receptor type K)
- AC093668.1
- CLIC5 (CLIC family member 5)
- SDC2 (syndecan 2)
- TUSC3 (tumor suppressor candidate 3)
- H1-0 (H1.0 linker histone)
- PRKCB (protein kinase C beta)
- FUCA1 (alpha-L-fucosidase 1)
- TNS1 (tensin 1)
- PTP4A3 (protein tyrosine phosphatase 4A3)
- CIAO3 (cytosolic iron-sulfur assembly component 3)
- ABHD3 (abhydrolase domain containing 3, phospholipase)
- EPOR (erythropoietin receptor)
- ANO1 (anoctamin 1)
- HMG20A (high mobility group 20A)
